Organism: Homo sapiens
Source: Enrichr library Reactome 2022
Set type: genes taking part in a curated pathway
Resource: https://reactome.org/download-data

Genes (73):
- UBE2E1 (ubiquitin conjugating enzyme E2 E1)
- FZR1 (fizzy and cell division cycle 20 related 1)
- PSMD2 (proteasome 26S subunit ubiquitin receptor, non-ATPase 2)
- PSMD3 (proteasome 26S subunit, non-ATPase 3)
- PSMC6 (proteasome 26S subunit, ATPase 6)
- ANAPC7 (anaphase promoting complex subunit 7)
- PSMB9 (proteasome 20S subunit beta 9)
- PSMC1 (proteasome 26S subunit, ATPase 1)
- ANAPC10 (anaphase promoting complex subunit 10)
- AURKB (aurora kinase B)
- PSMB7 (proteasome 20S subunit beta 7)
- PSMD9 (proteasome 26S subunit, non-ATPase 9)
- PSMA5 (proteasome 20S subunit alpha 5)
- PSMD12 (proteasome 26S subunit, non-ATPase 12)
- PSMD7 (proteasome 26S subunit, non-ATPase 7)
- PSMB6 (proteasome 20S subunit beta 6)
- PSMD14 (proteasome 26S subunit, non-ATPase 14)
- SKP2 (S-phase kinase associated protein 2)
- PSMA1 (proteasome 20S subunit alpha 1)
- PSMD5 (proteasome 26S subunit, non-ATPase 5)
- PSME4 (proteasome activator subunit 4)
- CDC16 (cell division cycle 16)
- PSMD11 (proteasome 26S subunit, non-ATPase 11)
- PSMC2 (proteasome 26S subunit, ATPase 2)
- PSMA6 (proteasome 20S subunit alpha 6)
- PSMC5 (proteasome 26S subunit, ATPase 5)
- ANAPC11 (anaphase promoting complex subunit 11)
- PSMA7 (proteasome 20S subunit alpha 7)
- PSMF1 (proteasome inhibitor subunit 1)
- PSMB5 (proteasome 20S subunit beta 5)
- UBE2C (ubiquitin conjugating enzyme E2 C)
- PSMA3 (proteasome 20S subunit alpha 3)
- ANAPC16 (anaphase promoting complex subunit 16)
- PSMD10 (proteasome 26S subunit, non-ATPase 10)
- RB1 (RB transcriptional corepressor 1)
- RPS27A (ribosomal protein S27a)
- ANAPC1 (anaphase promoting complex subunit 1)
- PSMD6 (proteasome 26S subunit, non-ATPase 6)
- CDC20 (cell division cycle 20)
- PSMA2 (proteasome 20S subunit alpha 2)
- PSMA4 (proteasome 20S subunit alpha 4)
- UBE2D1 (ubiquitin conjugating enzyme E2 D1)
- PSMB4 (proteasome 20S subunit beta 4)
- ANAPC4 (anaphase promoting complex subunit 4)
- UBA52 (ubiquitin A-52 residue ribosomal protein fusion product 1)
- PSMB8 (proteasome 20S subunit beta 8)
- PSMD4 (proteasome 26S subunit ubiquitin receptor, non-ATPase 4)
- ANAPC15 (anaphase promoting complex subunit 15)
- PLK1 (polo like kinase 1)
- PSME1 (proteasome activator subunit 1)
- PSMB10 (proteasome 20S subunit beta 10)
- CDC27 (cell division cycle 27)
- ANAPC5 (anaphase promoting complex subunit 5)
- PSMC3 (proteasome 26S subunit, ATPase 3)
- PSMC4 (proteasome 26S subunit, ATPase 4)
- CDC26 (cell division cycle 26)
- UBE2S (ubiquitin conjugating enzyme E2 S)
- ANAPC2 (anaphase promoting complex subunit 2)
- SEM1 (SEM1 26S proteasome subunit)
- PSMB11 (proteasome subunit beta 11)
- CDC23 (cell division cycle 23)
- PSMB3 (proteasome 20S subunit beta 3)
- UBC (ubiquitin C)
- PSMD8 (proteasome 26S subunit, non-ATPase 8)
- PSME3 (proteasome activator subunit 3)
- PSMD13 (proteasome 26S subunit, non-ATPase 13)
- PSMB2 (proteasome 20S subunit beta 2)
- PTTG1 (PTTG1 regulator of sister chromatid separation, securin)
- AURKA (aurora kinase A)
- PSMA8 (proteasome 20S subunit alpha 8)
- PSMB1 (proteasome 20S subunit beta 1)
- UBB (ubiquitin B)
- PSME2 (proteasome activator subunit 2)

Gene list: APC/C:Cdh1 Mediated Degradation Of Cdc20 And APC/C:Cdh1 Targets In Late Mitosis/Early G1 R-HSA-174178
